NR1H4 (nuclear receptor subfamily 1 group H member 4)
Homo sapiens, ChEA3 tissue library, breast

Content: genes co-expressed with the factor in samples of this tissue

Co-expressed genes (300):
ADH1A PAH AHSG RP11-468N14.3 RP4-608O15.3 APOB GC FTCD SERPINC1 APOC3 G6PC1 TTR APOA1 ALB APOA5 VTN CFHR5 APOH ALDOB SLC22A7 AFM CFHR2 C9 BAAT F11
F13B SLC2A2 ANGPTL3 CPB2 FETUB ITIH2 HAO1 SLCO1B1 APCS KNG1 FGL1 C8A CYP3A4 MTND4P20 GSTA2 MBL2 CYP2C8 CYP2E1 SLC22A1 C8B APOA4 AMBP AGXT KLKB1 C4BPA
SERPIND1 UGT1A9 HAO2 PRAP1 FGA UGT2B10 PLG MAT1A UGT1A4 F2 HSD17B6 OTC HRG SERPINA7 AKR1C4 CPN1 ITIH1 SLC25A47 ASPDH CFHR4 CYP2C18 ADH6 ITIH3 DPYS AC254560.1
MTTP SLC17A1 CYP1A2 ITIH4 RP1-81D8.4 C6 IGFALS BHMT UGT2B7 SLC38A4 CYP4A11 PROC GDF2 ADH1C HABP2 FABP1 AADAC ACOT12 SERPINF2 PLGLA RTP3 CYP2C9 F9 CREB3L3 CRYAA
APOF APOA2 GCGR TFR2 ASGR2 HGFAC INHBC SDS CYP4A22 FGG SRD5A2 CYP8B1 HP FGB SLC10A1 SERPINA11 ETNPPL A1CF HPX CH507-152C13.3 PCK1 CFHR3 ADH4 CYP2D6 ABCG8
SLC6A1 SARDH C3P1 RP11-407N17.3 SULT2A1 PON1 GYS2 ABCB4 ACSM5 PLGLB2 DMGDH HJV OIT3 FYTTD1P1 CFHR1 C5 HAL TDO2 CYP2C19 PROZ F12 PKLR CYP2A13 UGT1A3 ORM1
SLC17A2 AC009963.3 RP11-445P17.6 ANGPTL6 SLC38A3 HAAO ALDH8A1 A1BG GNMT APOM SLC39A5 HPR RP11-400G3.5 APOC4-APOC2 ABCB11 SERPINA4 SLC28A1 IGFBP1 PIPOX CYP4F2 MOGAT2 CLDN2 TM4SF5 NR1I2 SMLR1
UGT2B27P TTPA UGT2B15 GBA3 ACMSD SAA4 AGXT2 MASP1 FCN3 KHK UGT1A1 MASP2 GJB1 CLRN3 CYP2B6 EHHADH RBP4 APOC2 PZP AKR1D1 ARG1 GLYAT GLYATL1 UGT2A3 OGDHL
KRT17P8 CTD-2114J12.1 AGT HYAL1 HNF4A APOC4 HSD11B1 GLYCTK TMPRSS6 KDM8 ENPP7 TM6SF2 FMO3 ONECUT1 NEU4 FAM151A F10 CPN2 TF RP4-669P10.19 SHBG CD5L ZNF511-PRAP1 GCKR GBP7
DAO UPP2 GATM GMNC RGN PPP1R3G ORM2 SLC22A10 RP5-966M1.6 F5 SLC6A12 SLCO1B3 CIDEB ACSM2B ABCC6 BHMT2 GLS2 PLA2G12B CPS1 TPPP2 SLC30A10 FCN2 PON3 RP11-959F10.6 SERPINA10
ACSM2A ABCG5 CYP2D7 C2 PRODH2 CYP4F3 CFI GPT ALDH1L1 PBLD NR0B2 SHMT1 CTH SEMA4G CHRNA4 SLC27A5 TMEM82 XXBAC-BPG116M5.17 OR10J6P AL135787.1 PHYH UGT2B4 SMUG1P1 F7 ASL
CYP27A1 NBPF13P TMT1B UPB1 SLC47A1 SALL1 CDO1 LDHD NAT2 AQP9 ASGR1 ACOX2 SORD2P RP13-644M16.4 MTARC2 INS-IGF2 C8G FXYD1 TM4SF4 ANXA10 LECT2 LRRC3 LRG1 SERTM2 ARSL
